# BCOR complex (GO:0140261)

Organism: Homo sapiens
Source: miEAA, GO Annotations indirect mature

microRNAs (25):
hsa-let-7a-5p, hsa-let-7b-5p, hsa-let-7c-5p, hsa-let-7f-5p, hsa-miR-125b-5p, hsa-miR-142-5p, hsa-miR-190a-3p, hsa-miR-191-5p, hsa-miR-192-5p, hsa-miR-215-5p, hsa-miR-3145-3p, hsa-miR-320a-3p, hsa-miR-328-3p, hsa-miR-335-3p, hsa-miR-340-5p, hsa-miR-346, hsa-miR-410-3p, hsa-miR-425-5p, hsa-miR-4753-3p, hsa-miR-5007-3p, hsa-miR-5197-3p, hsa-miR-5590-3p, hsa-miR-598-3p, hsa-miR-615-3p, hsa-miR-6809-3p
